HP_NEONATAL_CHOLESTATIC_LIVER_DISEASE
Homo sapiens, MSigDB 2026.2.Hs, Human Phenotype Ontology

Neonatal cholestatic liver disease

Exact source: HP:0006566

Members (5):
HSD3B7 NEK8 NPHP3 VIPAS39 VPS33B
